Gene set: spastic diplegia
Species: Homo sapiens
Database: Harmonizome dataset DISEASES Text-mining Gene-Disease Association Evidence Scores
Description: A spastic cerebral palsy that affects lower extremities resulting in tight leg and hip muscles. The legs cross at the knees, making it difficult to walk. (Human Disease Ontology, DOID_10965)
Set type: disease
Association: gene-disease associations from automated text-mining of biomedical literature
Measurement: association by text-mining

Genes (40):
ALDH3A2, RAB3GAP1, PQBP1, NDUFV1, GCH1, ARG1, CPVL, OPHN1, ATL1, HSD17B10, PLP1, L1CAM, THEM4, SLC16A2, CACNA1C, ADGRV1, MIXL1, ITPA, FOLR1, PROCR, MLXIPL, PLIN1, AFF2, OR10K2, SLC17A5,
ATRX, FOXL2, BBS2, MCM8, GLB1, PNP, HSPG2, PAX8, MAG, ADRB2, LTA, MECP2, AAAS, ITGA2, SLC2A1
